Optic nerve hypoplasia familial bilateral
Homo sapiens, Enrichr library Rare Diseases GeneRIF ARCHS4 Predictions

Set type: genes associated with a disease
Resource: https://www.ncbi.nlm.nih.gov/gene/about-generif

Genes (200):
ZNF618, FAM220A, RCOR2, ZNF462, DCHS1, LIN28A, NXN, ADGRL2, TSPAN18, SMARCC1, GOLM1, FRAS1, LGR4, MARCKSL1, SMO, BCL9, ZNF358, RBPMS2, PTMS, SALL1, CHRDL1, GLI2, PCGF2, JAM3, LLGL1,
ADGRL1, GYG2, MTA3, ZFTA, ARVCF, MCAM, SH3BP4, CTNNA1, ILDR2, RCN1, MDFI, SEMA6A, CACNG7, ARHGEF17, FGFBP3, CDH2, PTPN13, RASSF8, ELFN1, GREB1L, DAG1, PHF21B, SERPINH1, FBXL7, HMGB3,
PKDCC, CD276, PXDN, TMEM98, ANOS1, DPYSL3, ROR2, IGF2BP2, NEO1, BOD1, EFNB1, SDC3, GSC, NES, ADAMTS7, NFATC4, WASF3, IGF2BP3, ZNF219, POU4F2, LRRN1, AMOTL1, NINL, LRP2, PODXL,
LAPTM4B, SFRP2, CACHD1, POU3F3, CTNND1, LRIG1, SFRP1, NOTCH3, MYH10, TBC1D16, CSNK1E, IGFBP2, SOX1, RHBDL3, KLHDC8B, RPS15AP38, SELENON, ZNF532, COL4A6, MAP6, FZD8, RGMA, BOC, HIP1, AGPAT4,
CBX1, VANGL2, CDK2AP1, TENM3, EPHB2, PTK7, PTPRS, AFDN, YAP1, WWC2, DIO3, B4GALNT4, CECR2, CHD7, FBN3, PCBP4, MEX3A, PHLDB1, FIGNL2, FEZF1, FSCN1, PARD3, FGFR1, TEAD2, SSBP3,
MACROH2A2, TJP1, UBE2R2, METRN, TCF7L1, SIX5, FAM171A2, FZD7, TDRP, MPDZ, NLGN2, COLEC12, MEST, GPC4, MEIS3, ID4, OBSL1, FZD3, GLI3, FAM171A1, TSPAN9, GULP1, WSCD1, DPYSL4, FZD2,
KIF1B, SOX21, MDK, SORCS1, RBPMS, IL17RD, ITGA7, ZIC3, LEFTY2, HMGA2, TSPAN11, NKAIN1, ZNF608, GPC2, SALL2, DBN1, GAREM2, MEX3D, PTPRG, DAB2IP, SP8, DTX3, ZIC5, CADM4, ZNF423,
NIPSNAP1, RP11-216N14.5, CRB2, CTXN1, EFS, COL2A1, MEGF8, DTX4, SOX3, DENND2A, ITGAV, IGLON5, CDC42BPB, FERMT2, SEPTIN10, RAX, NUCKS1, TRIM71, RND2, MAGED4B, FGF17, NYNRIN, DDR1, P3H2, CNTFR
